Organism: Homo sapiens
Source: DSigDB
Evidence: text mining of abstracts

Genes named with it (2):
- AWAT2 (acyl-CoA wax alcohol acyltransferase 2): PMID 22068323, 22068323, 21757851, 21539942, 21539942, 22576330
- GCG (glucagon): PMID 23473594, 24905058, 24905058, 24905058, 24213310, 20234354

Compound: Phentermine hydrochloride
